MG(20:2(11Z,14Z)/0:0/0:0)
Homo sapiens, Harmonizome dataset HMDB Metabolites of Enzymes

Link: http://www.hmdb.ca/metabolites/HMDB11574
Set type: metabolite
Association: protein-metabolite associations by manual literature curation
Measurement: association by literature curation

Genes (8):
ACP6 AGK ENPP6 LIPE MGLL MOGAT1 MOGAT2 MOGAT3
